# NADP binding

Organism: Candida tropicalis MYA-3404
Source: Gene Ontology annotations
Aspect: molecular function
Evidence codes: IEA electronic annotation

Binding to nicotinamide-adenine dinucleotide phosphate, a coenzyme involved in many redox and biosynthetic reactions; binding may be to either the oxidized form, NADP+, or the reduced form, NADPH.

Genes annotated directly: enables, IEA (15):
CTRG_02446, CTRG_02278, ZWF1, CTRG_04420, PRO2, CTRG_03469, TDH3, HOM2, GND1, DFR1, HMG1, GLR1, CTRG_04278, CTRG_06122, HOM6

Identifier: GO:0050661
Synonyms: nicotinamide adenine dinucleotide phosphate binding
Parent terms: is a adenyl nucleotide binding
